Organism: Homo sapiens
Source: Enrichr library GO Biological Process 2026
Set type: genes annotated to a Gene Ontology biological process
Resource: http://www.geneontology.org/

Genes (16):
SEMG1, MRLN, STC1, LILRB1, LILRB2, CAV3, SLN, ADRA2A, EPPIN, ATP1A2, NOS1, CBARP, PLN, SLC30A1, PACSIN3, INPP5K

Gene list: Negative Regulation of Calcium Ion Transport (GO:0051926)
